microRNA family: miR-365-3p (seed AAUGCCC)
Species: Homo sapiens
Database: TargetScanHuman 8.0
Description: Members: hsa-miR-365a-3p UAAUGCCCCUAAAAAUCCUUAU; hsa-miR-365b-3p UAAUGCCCCUAAAAAUCCUUAU
Method: default predictions from seed matches in 3' UTRs; a lower score predicts stronger repression

Cumulative weighted context++ score -0.4 or lower (62):
PLEKHB2, SGK3, C8orf44-SGK3, EHF, TMEM183A, SNX24, MYCBP, USP48, TADA2A, TBK1, SGK1, NFIB, TMOD3, GALNT4, CLCN6, ESRRA, MEIS1, POC1B-GALNT4, DCUN1D5, GRPEL2, PIK3R3, HAPLN2, NABP1, ARRB2, ADM,
CPT1A, RNF152, HS3ST1, LYSMD3, SIAH3, E2F2, EFEMP1, RP1-170O19.20, SGTB, HOXA9, DCP2, BEST3, HHIP, WDR37, ARK2N, NR3C2, HELLS, LPAR5, KIAA1328, PAX6, BCLAF3, ARRDC3, ACVR1, DLAT, FAM91A1,
RAPGEF4, P2RY1, ZNF385D, MCOLN2, ENTPD7, NKX2-1, LHX9, TFDP1, LINC01554, USP33, LAMP2, CHP1

Score from -0.4 to -0.2 (139):
RNF44, QTRT2, KCNA7, ZNF148, XPO4, NWD2, KCNQ1, ADAMTS1, PCNP, MGAT5, CREB5, KIRREL1, ZNRF1, SLC16A2, DENND11, SRGAP1, ANKRD11, SALL1, BRD10, HSPA8, SNRK, ANK3, KCNH2, UBP1, CRKL,
CS, C15orf32, AMMECR1, MAPK1IP1L, PTCHD1, YTHDF2, RASD1, IMPA1, AKT3, CSK, NR4A2, ST6GAL2, BAG2, B4GALNT3, NFIA, KLK15, WTAP, SYNJ1, SNX12, POU5F1B, WNT5A, GRAMD1C, LSM14B, ROR1, SET,
SOCS7, PRPF40A, MYLIP, MYLK, GDF11, RNF182, ORMDL1, GBA1, MAU2, RAC1, ETS1, FMC1-LUC7L2, RGS17, ANKS1A, BCL2, TLL2, EIF4E3, IFNLR1, COL7A1, PRKAR2A, ETV1, C3orf38, LIN7C, PEG10, UGCG,
PPFIA2, RICTOR, SIX4, NOCT, TRIM24, DMRTC2, HMGA2, ENPP5, DTNA, UBXN2B, EPS8, SOCS5, HMGCR, DOCK4, MEX3A, TRHDE, CHD8, FRS2, TECPR1, KCNJ2, YWHAH, PRDM1, FZD3, SLC30A9, JADE2,
BTG2, VPS36, TIAM2, DLX3, S100A14, CDK9, PDE4D, EPAS1, GOSR1, PANK3, KLF3, TRIM39, EYA3, ANKRD62, BTF3L4, MARK2, NR1D2, KMT2E, DHFR, RAB22A, PPP5C, LUC7L2, PTTG1IP, BMPER, CBFB,
PRKCI, ADAM10, TSPYL6, HMGCS1, RHEB, ADD3, GPC6, NUFIP2, MAFB, SINHCAF, MMP3, RGS9BP, KCNJ3, GXYLT1

Score weaker than -0.2, or not scored (176):
ABCB7, ACVR2B, ADAR, ADCY6, AFAP1L1, AGO3, AGO4, AKIRIN2, ANKRD17, ANKRD28, ARMCX3, ATG14, ATP13A3, ATXN7, ATXN7L3, ATXN7L3B, BCKDK, BCL11B, BDNF, BMI1, BPNT2, BRD3, CACNA1C, CACUL1, CCSER1,
CDC25A, CDH24, CHD9, CNTN4, COMMD3-BMI1, CREBRF, CSF2RB, CSMD1, DESI1, DIP2C, DLG3, DLGAP2, DNAJB4, DPF2, DYRK2, EEFSEC, ELAVL2, ELF4, EMSY, EPC1, EPN1, FAM204A, FANCD2, FBXL20, FGF1,
FHIP2B, FLI1, FNDC3B, FOXK1, FZD5, GAB3, GAPVD1, GPM6A, GRIP1, HDAC4, HIPK2, HSPBAP1, IKBKG, IKZF4, KANSL1, KAT2A, KBTBD2, KCNA1, KCNC3, KDM3A, KIF26B, KIN, KMT2D, KRR1, LDB1,
LLPH, LMTK2, LRP1B, LRRC40, MACROH2A1, MAF, MALT1, MAP3K2, MAT2B, MED12L, MEF2D, MRPS25, MSI2, MTF1, MTUS2, NAA50, NCKAP1, NCOR1, NKD1, NR2C2, NR2F2, NR3C1, NSD3, NUCKS1, OAZ2,
PAX2, PCDH8, PCSK5, PDYN, PGK1, PHF12, PIAS1, PITPNM2, PLAG1, PLCB4, PLCE1, PLEKHA3, PPARGC1B, PPM1D, PRDM16, PRKG1, PRKX, PRR12, PTBP2, PTEN, PTPRJ, RAB1B, RAD54L2, RANBP10, RASSF8,
REL, REV3L, RGS20, RIT1, RNF115, ROBO1, RPS6KA6, RRAGD, RSF1, SATB2, SCAI, SDHC, SEMA3A, SERTAD2, SESTD1, SETD9, SF3B3, SFPQ, SH3PXD2A, SIM2, SKI, SLC22A23, SLC30A7, SLC43A1, SLC4A8,
SMARCC1, SMARCD1, SMUG1, SOS1, SOX6, SPTY2D1, SREBF2, SRRM4, SRSF1, ST8SIA4, STK38L, STX7, SYPL1, TASP1, TBC1D16, TM9SF3, TNC, UBB, UBE2D3, ULK2, VGLL4, ZFP36L2, ZFR, ZMYND11, ZNF618,
ZNF644
